# positive regulation of telomere maintenance via semi-conservative replication

Organism: Candidozyma auris
Source: Gene Ontology annotations
Aspect: biological process
Evidence codes: IEA electronic annotation

Any process that activates or increases the frequency, rate or extent of the semi-conservative replication of telomeric DNA.

Genes annotated directly (1):
- B9J08_003495: acts upstream of or within, IEA

Identifier: GO:0032215
Synonyms: up regulation of telomere maintenance via semi-conservative replication; up-regulation of telomere maintenance via semi-conservative replication; upregulation of telomere maintenance via semi-conservative replication
Parent terms: is a positive regulation of telomere maintenance; is a regulation of telomere maintenance via semi-conservative replication; is a positive regulation of cell cycle process
Regulates: positively regulates telomere maintenance via semi-conservative replication
